Organism: Sus scrofa
Source: Gene Ontology annotations
Aspect: molecular function
Evidence codes: IBA biological aspect of ancestor; IEA electronic annotation

Genes annotated directly (1):
- CDO1: enables, IEA; IBA

GO term: cysteine dioxygenase activity
Catalysis of the reaction: L-cysteine + O2 = 3-sulfino-L-alanine + H+.
Identifier: GO:0017172
Parent terms: is a oxidoreductase activity, acting on single donors with incorporation of molecular oxygen, incorporation of two atoms of oxygen
